Gene set: Occipital horn syndrome
Species: Homo sapiens
Database: Enrichr library Rare Diseases AutoRIF Gene Lists
Set type: genes associated with a disease
Resource: https://amp.pharm.mssm.edu/geneshot/

Genes (13):
MAL, MSTN, ATOX1, CD46, PGAM4, VCP, ABCB7, MYOG, ATP7B, DBH, MSC, ATP7A, CCS
